Organism: Homo sapiens
Source: Enrichr library BioPlex 2017
Set type: proteins that physically interact with the named protein or belong to its complex
Resource: http://bioplex.hms.harvard.edu/

Genes (21):
- DDX11 (DEAD/H-box helicase 11)
- FEM1B (fem-1 homolog B)
- HSDL1 (hydroxysteroid dehydrogenase like 1)
- INTS5 (integrator complex subunit 5)
- MFN1 (mitofusin 1)
- MTG2 (mitochondrial ribosome associated GTPase 2)
- RAB39B (RAB39B, member RAS oncogene family)
- RAD51D (RAD51 paralog D)
- SEC11C (SEC11 homolog C, signal peptidase complex subunit)
- SFXN3 (sideroflexin 3)
- SLC25A24 (solute carrier family 25 member 24)
- SLC25A6 (solute carrier family 25 member 6)
- SLC35B2 (solute carrier family 35 member B2)
- SPCS2 (signal peptidase complex subunit 2)
- STK39 (serine/threonine kinase 39)
- TIMM29 (translocase of inner mitochondrial membrane 29)
- TOMM40 (translocase of outer mitochondrial membrane 40)
- TOMM40L (translocase of outer mitochondrial membrane 40 like)
- TUBA4A (tubulin alpha 4a)
- TUBB3 (tubulin beta 3 class III)
- XRCC3 (X-ray repair cross complementing 3)

Set: TOMM22
